chromosome passenger complex
Mus musculus, Gene Ontology annotations

A eukaryotically conserved protein complex that localizes to kinetochores in early mitosis, the spindle mid-zone in anaphase B and to the telophase midbody. It has been proposed that the passenger complex coordinates various events based on its location to different structures during the course of mitosis. Complex members include the BIR-domain-containing protein Survivin, Aurora kinase, INCENP and Borealin.

Identifier: GO:0032133
Synonyms: chromosomal passenger complex; CPC complex
Parent terms: is a microtubule associated complex
Aspect: cellular component
Evidence codes: IBA biological aspect of ancestor; IDA direct assay; IEA electronic annotation; ISO sequence orthology; ISS sequence or structural similarity

Genes annotated directly (6):
- Cdca8 (cell division cycle associated 8): part of, ISS; IBA; IEA; ISO
- Incenp (inner centromere protein): part of, IBA; ISO
- Aurkb (aurora kinase B): part of, IDA PMID:20562830; IBA; IEA; ISO
- Birc5 (baculoviral IAP repeat-containing 5): part of, ISS; ISO
- Aurka (aurora kinase A): part of, IBA
- Aurkc (aurora kinase C): part of, IBA
